opsonin binding
Rattus norvegicus, Gene Ontology annotations

Binding to an opsonin, such as a complement component or antibody, deposited on the surface of a bacteria, virus, immune complex, or other particulate material.

Identifier: GO:0001846
Parent terms: is a protein binding
Child terms with annotated genes: complement component C1q complex binding (10); complement component C3b binding (8); complement component C4b binding (1)
Aspect: molecular function
Evidence codes: IEA electronic annotation; ISO sequence orthology

Genes annotated directly (3):
- Clec7a (C-type lectin domain containing 7A): enables, ISO
- Itgam (integrin subunit alpha M): enables, ISO
- Itgav (integrin subunit alpha V): contributes to, IEA; ISO

Further genes annotated to more specific terms (18):
Apcs, C1qbp, C4a, C4b, Calr, Cd93, Cfh, Cfhr1, Cfhr2, Cfhr4, Crp, Itgb2, Masp2, Megf10, Mptx1, Phb1, Ptx3, Vsig4
